# positive regulation of translational termination

Organism: Aspergillus nidulans FGSC A4
Source: Gene Ontology annotations
Aspect: biological process
Evidence codes: IEA electronic annotation

Any process that activates or increases the frequency, rate or extent of translational termination.

Genes annotated directly (1):
- ANIA_04015 (Eukaryotic translation initiation factor eIF-5A): involved in, IEA

Identifier: GO:0045905
Synonyms: up regulation of translational termination; up-regulation of translational termination; upregulation of translational termination
Parent terms: is a regulation of translational termination; is a positive regulation of protein-containing complex disassembly; is a positive regulation of translation
Regulates: positively regulates translational termination
